Severe dermatitis-multiple allergies-metabolic wasting syndrome
Homo sapiens, Orphanet rare diseases and associated genes

A rare genetic epidermal disorder characterized by congenital erythroderma with severe psoriasiform dermatitis, ichthyosis, severe palmoplantar keratoderma, yellow keratosis on the hands and feet, elevated immunoglobulin E, multiple food allergies, and metabolic wasting. Other variable features may include hypotrichosis, nail dystrophy, recurrent infections, mild global developmental delay, eosinophillia, nystagmus, growth impairment and cardiac defects.

Identifier: ORPHA:369992
Parent terms: is a Other genetic epidermal disease; is a Other epidermal disorder; is a Rare allergic disease

Associated genes (2):
- DSG1 (desmoglein 1): disease-causing germline mutation(s) (loss of function), PMID:23974871
- DSP (desmoplakin): disease-causing germline mutation(s), PMID:26073755
